Organism: Homo sapiens
Source: DisGeNET, all sources
Class: Disease or Syndrome

Score 0.1 to 0.3 (38):
- FGFR3 (fibroblast growth factor receptor 3)
- INSR (insulin receptor)
- LMNA (lamin A/C)
- FGFR2 (fibroblast growth factor receptor 2)
- PPARG (peroxisome proliferator activated receptor gamma)
- AKT2 (AKT serine/threonine kinase 2)
- CAV1 (caveolin 1)
- CYP19A1 (cytochrome P450 family 19 subfamily A member 1)
- ERF (ETS2 repressor factor)
- ESR1 (estrogen receptor 1)
- FOS (Fos proto-oncogene, AP-1 transcription factor subunit)
- HRAS (HRas proto-oncogene, GTPase)
- JUP (junction plakoglobin)
- LIPE (lipase E, hormone sensitive type)
- MC4R (melanocortin 4 receptor)
- PCSK1 (proprotein convertase subtilisin/kexin type 1)
- PEX1 (peroxisomal biogenesis factor 1)
- PEX6 (peroxisomal biogenesis factor 6)
- PLIN1 (perilipin 1)
- POMC (proopiomelanocortin)
- PSMB4 (proteasome 20S subunit beta 4)
- PSMB9 (proteasome 20S subunit beta 9)
- XRCC4 (X-ray repair cross complementing 4)
- ALMS1 (ALMS1 centrosome and basal body associated protein)
- CUL4B (cullin 4B)
- AIP (AHR interacting HSP90 co-chaperone)
- CLDN1 (claudin 1)
- ZMPSTE24 (zinc metallopeptidase STE24)
- AGPAT2 (1-acylglycerol-3-phosphate O-acyltransferase 2)
- SPINK5 (serine peptidase inhibitor Kazal type 5)
- POLR3A (RNA polymerase III subunit A)
- BSCL2 (BSCL2 lipid droplet biogenesis associated, seipin)
- PRMT7 (protein arginine methyltransferase 7)
- CIDEC (cell death inducing DFFA like effector c)
- ELOVL1 (ELOVL fatty acid elongase 1)
- GPR101 (G protein-coupled receptor 101)
- CAVIN1 (caveolae associated protein 1)
- NSMCE2 (NSE2 SUMO ligase component of SMC5/6 complex)

Score below 0.1, mostly text-mined (26):
LEP, CRK, CRP, MAPK14, FGFR1, GZMB, IGF1R, IL6, CXCL8, INS, KDR, KRT18, NTRK1, SERPINE1, PCNA, SERPINF1, MAPK1, TGFA, TNF, AIMP2, GRAP2, TBC1D4, AHSA1, RNF19A, POLDIP2,
PNPLA2

Disease: Acanthosis Nigricans
UMLS: C0000889
